Organism: Mus musculus
Source: Gene Ontology annotations
Aspect: molecular function
Evidence codes: IBA biological aspect of ancestor; IEA electronic annotation; IPI physical interaction; ISO sequence orthology

Genes annotated directly (3):
- Tlr1: enables, IBA; IEA; ISO
- Tlr6: enables, IBA; IEA; ISO
- Tirap: enables, IPI with Tlr2 PMID:17322885; IBA; ISO

GO term: Toll-like receptor 2 binding
Binding to a Toll-like 2 protein, a pattern recognition receptor that binds microbial pattern motifs to initiate an innate immune response.
Identifier: GO:0035663
Synonyms: TLR2 binding
Parent terms: is a Toll-like receptor binding
